RALGPS2 (Homo sapiens): relations recorded in MSigDB transcription factor motif sets

RALGPS2 has its expression controlled by CRX; EGR1; EGR2; EGR3; EGR4; FOXD3; FOXF2; FOXJ1; FOXO4; GATA1; HNF1A; LEF1; NF1; PAX4; POU2F1; PRRX2; RORA; SRY; TEF; VDR.